GO term: regulation of nucleus organization
Species: Drosophila melanogaster
Database: Gene Ontology annotations
Description: Any process that modulates the frequency, rate or extent of nucleus organization.
Identifier: GO:1903353
Synonyms: regulation of nuclear organisation; regulation of nuclear organization
Parent terms: is a regulation of organelle organization
Regulates: regulates nucleus organization
Aspect: biological process
Evidence codes: IMP mutant phenotype

Genes annotated directly (1):
- wash (washout): involved in, IMP PMID:25754639
